TG(18:0/20:3(5Z,8Z,11Z)/20:2n6)
Homo sapiens, Harmonizome dataset HMDB Metabolites of Enzymes

Link: http://www.hmdb.ca/metabolites/HMDB45006
Set type: metabolite
Association: protein-metabolite associations by manual literature curation
Measurement: association by literature curation

Genes (34):
APOA1, APOA4, APOA5, APOB, APOC3, APOE, CD36, CEL, CES1, CETP, CPT1A, CPT1B, CPT2, DGAT1, DGAT2, LIPA, LIPC, LIPE, LIPF, LIPG, LPL, MGLL, MOGAT1, MOGAT2, MOGAT3,
MTTP, P4HB, PLB1, PNLIP, PNLIPRP1, PNLIPRP2, PNPLA3, PNPLA4, SLC27A1
